deaminated glutathione amidase activity
Gallus gallus, Gene Ontology annotations

Catalysis of the reaction: N-(4-oxoglutarate)-L-cysteinylglycine + H2O = 2-oxoglutarate + L-cysteinylglycine.

Identifier: GO:0110050
Parent terms: is a hydrolase activity, acting on carbon-nitrogen (but not peptide) bonds, in linear amides
Aspect: molecular function
Evidence codes: IEA electronic annotation

Genes annotated directly (1):
- LOC121106470 (deaminated glutathione amidase-like): enables, IEA
